# KPL1 BREAST TenPx03

Organism: Homo sapiens
Source: Enrichr library CCLE Proteomics 2020
Set type: proteins with high abundance in a cell line or tissue by mass spectrometry
Resource: https://portals.broadinstitute.org/ccle

Genes (380):
ABAT, ABCA3, ABCC6, ABHD11, ABHD16A, ABHD17C, ACKR3, ACSF3, ACVR1, AGO3, AGPAT3, AGR2, AIFM1, AKR1C4, ALDH6A1, ALG1, ALG5, AMD1, AP1G1, AP1S3, APMAP, ARHGEF16, ARHGEF3, ARL6IP1, ARMC10,
ARV1, ATP13A1, ATP2A1, ATP2A3, ATP5F1B, ATP5MG, ATP5PB, ATP5PO, ATP6V0A2, ATP9B, B4GALT2, BCAP31, BCAS1, BCL11B, BRD1, BRIP1, C6orf89, CA5B, CACFD1, CACNA1F, CADPS2, CAMLG, CCDC18, CCDC47, CDH7,
CDIPT, CDS1, CEPT1, CERS2, CERS6, CISD2, CLCC1, CLDN7, COG8, COX4I1, COX6A1, COX6C, COX7C, COXFA4, CPT2, CRABP2, CRIP2, CS, CSNK1A1, CUBN, CYB561, CYBA, CYBC1, DAPL1, DCAF12L1,
DCXR, DDIT3, DDR1, DDX23, DEAF1, DECR2, DENND2A, DEPDC1, DHCR24, DHRS2, DHRS4, DHRS7B, DHTKD1, DNAJC1, DOCK6, DPAGT1, DYNLL2, EBAG9, ECH1, ELAPOR1, EMC3, EMC4, EMC7, EMC8, EPHA10,
EPHB4, EPN3, EPPK1, ERG28, ERGIC1, ERMP1, ESYT1, ETFA, ETFB, ETNK2, EXD2, EXOSC6, FAAP24, FBP2, FOXA1, GATA3, GATAD1, GATD3, GDPD3, GET1, GFOD2, GLB1, GLS2, GLTP, GNA13,
GNAI3, GNAS, GNG5, GOLGA5, GPD1L, GPD2, GPHRB, GPR108, GRHL1, GRHL2, GSTM3, GSTZ1, GTF3C3, H1-0, H1-5, H2AC21, H2AX, H2AZ2, H2BC1, H2BC14, H4C1, HACL2, HADHA, HADHB, HAPSTR1,
HDAC1, HEATR6, HERC3, HID1, HK1, HMGN1, HNRNPR, HOMER2, HP1BP3, IARS2, IDH2, IDUA, IGSF3, ING4, INPP4B, INPP5K, ISOC1, ISOC2, ITGAX, ITGB6, KDM5B, KLHL4, KLHL41, L2HGDH, LAMTOR1,
LAMTOR2, LAMTOR3, LCMT2, LLGL2, LONRF2, LRATD2, LSS, LYPD6B, MACROD1, MACROH2A1, MAD2L1BP, MAN1A2, MARCHF5, MARK3, MATK, MBOAT7, MBP, MCCC2, MDH2, MECP2, MEN1, MFSD11, MIA2, MICOS13, MIDEAS,
MLYCD, MRPS11, MRPS12, MRPS18C, MSRB2, MT-CO2, MT-ND1, MTCH2, MTRES1, MUL1, MYH4, NAPB, NAPSA, NDUFA10, NDUFA9, NDUFB3, NDUFB4, NDUFB5, NDUFB7, NDUFB9, NIPSNAP1, NME3, NPEPL1, NR2F1, NR3C2,
NRAS, NUDT6, OPA3, OTOA, PAQR4, PCK2, PCYOX1, PCYOX1L, PDE8A, PDS5B, PER1, PEX10, PEX11B, PGAP6, PLEKHF1, PNKD, POLG2, POMT1, POP5, PPIC, PPP4R3A, PRDM15, PREB, PRKCH, PRKCZ,
PRORP, PRPF38B, PRPF6, PRSS12, PRSS8, PTRH2, QTMAN, RAB11B, RAB15, RAB1A, RAB22A, RAB25, RAB3A, RAB3D, RABAC1, RABL3, RAP1A, RAP2B, RAP2C, RARA, RBMX, REEP5, REEP6, RHBDD2, RHOT2,
RIC8B, RMDN1, RMND1, RPN1, RPP21, RPS6KB1, RSBN1, RTN2, RUNDC1, SCCPDH, SCYL3, SDHD, SEC11A, SEC22B, SEL1L, SEMA3C, SERPINA3, SFXN1, SGPL1, SH3BGRL, SLC15A1, SLC22A5, SLC25A1, SLC25A24, SLC25A5,
SLC27A2, SLC29A3, SLC30A6, SLC35A1, SLC35C1, SLC35E1, SLC35H1, SLC39A6, SLC44A2, SLC7A2, SNRPD1, SPCS2, SPCS3, SPPL2A, SQLE, SRP54, SRPRB, SRRM2, ST6GALNAC2, STARD10, STK11IP, STX16, STX6, STXBP3, SURF1,
SURF4, SYTL2, SZT2, TBL2, TCF25, TECR, TEX11, TGFBRAP1, THEM6, TIAM2, TLK2, TM9SF1, TMBIM6, TMED1, TMED10, TMED2, TMED3, TMED9, TMEM160, TMEM168, TMEM184C, TMEM192, TMEM205, TMEM222, TMX1,
TOB1, TRIM33, TRIM67, TRPM4, UBL3, UQCRQ, USE1, USP32, VANGL1, VAPB, VEZF1, VMP1, VPS13D, VPS45, VTI1B, WDR47, WDR87, YBX2, YIPF3, YIPF4, ZC3H10, ZDHHC17, ZDHHC2, ZDHHC3, ZFYVE21,
ZMYM6, ZNF536, ZNF606, ZNF710, ZNF761
